# TG(22:0/20:5(5Z,8Z,11Z,14Z,17Z)/18:4(6Z,9Z,12Z,15Z))

Organism: Homo sapiens
Source: Harmonizome dataset HMDB Metabolites of Enzymes
Set type: metabolite
Association: protein-metabolite associations by manual literature curation
Measurement: association by literature curation

Genes (34):
PNLIP, CETP, MOGAT1, PNLIPRP2, MTTP, PNLIPRP1, APOA5, DGAT1, LIPC, PNPLA3, APOA4, APOA1, SLC27A1, MGLL, APOB, CPT1B, CD36, APOC3, LIPA, CEL, DGAT2, LIPF, PLB1, LPL, MOGAT2,
CPT1A, CPT2, MOGAT3, PNPLA4, CES1, LIPG, P4HB, LIPE, APOE

Link: http://www.hmdb.ca/metabolites/HMDB46925
